Bartter disease type 5
Homo sapiens, Rat Genome Database disease ontology annotations

A Bartter disease that has material basis in mutation in the MAGED2 gene on chromosome Xp11.

Identifier: DOID:0110147
Synonyms: BARTS5; Bartter syndrome, type 5, antenatal, transient; MAGED2-RELATED CONDITION; transient antenatal Bartter syndrome-5
Parent terms: is a Bartter disease
Evidence codes: IAGP association of genotype and phenotype

Genes annotated directly (1):
- MAGED2 (MAGE family member D2): IAGP from ClinVar; IAGP from OMIM; IAGP from ClinVar PMID:25741868; 2 more
